# hsa-miR-4727-5p

Organism: Homo sapiens
Source: Harmonizome dataset TargetScan Predicted Nonconserved microRNA Targets
Set type: microRNA
Association: target gene-microRNA associations predicted using nonconserved miRNA seed sequences
Measurement: association by computational motif search

Genes (461):
NPC1L1 PRIM1 RASSF3 SLC25A14 THG1L CDKN2A INTS6 CCDC126 ITLN1 XAF1 CBFB ENDOD1 TMEM232 APPL1 SLC10A2 C1orf56 ZBTB10 SEC22C DAB2 PILRB GNAT1 SYCE2 ARMCX6 CARTPT ASPH
RPS27A LRRC2 DKK1 ZNF93 DPPA4 ARHGAP44 EPHX2 DCLK1 SAA2 LRATD1 DYRK2 NR3C1 RMDN2 EIF2S3 KLHL7 ERICH6B ZNF555 AUTS2 DRD5 PIBF1 PRR23A GP1BA MOCS2 PPBP EPB41
TRIM23 GPR82 TSPAN17 KRT35 FAM151B PTN PSG11 SLC27A5 DPH2 ZNF396 ZNF268 EARS2 CDAN1 RYK FRY GPR107 LINC02915 CAMTA1 C8orf44 SERPINB5 ASXL3 ZNF341 GRSF1 C6orf141 ACER3
SYNE2 CMPK2 APOL4 NDUFA6 PRMT2 B3GNT3 MYOC CELF3 NIPA2 POMT2 NDUFB4 ALDH8A1 ECPAS PYGO2 ZNF439 PROK1 NAALAD2 ADIG PSAP CCRL2 YAP1 MCU TRPC5OS DNAJC24 IL36RN
LOC100506422 SYNGR1 CACNA2D4 MFNG TTF2 ACAD11 BICRAL COPG1 ENTREP2 SCEL CYTIP SRL ADAMTS5 SLC60A2 YPEL2 NFAT5 CD96 USP14 NOTCH3 C19orf47 PPM1K MSH3 CSF2 MTCH1 ASB2
ASB5 VGLL2 AADAT PAX8 TMEM192 XKR8 LMOD1 METTL13 TXLNA MAPK4 PRTFDC1 ITIH6 AIF1L GGT6 ADAM28 MAP1LC3C ZNF668 DDHD2 ZNF138 ZNF618 CARHSP1 COL8A2 IRF2BPL UFL1 TMEM163
SHOX2 COMT ZDHHC9 LYVE1 ZNF154 ZBTB47 CGREF1 INTS3 MRPL45 DUS2 ZNF492 SYNPO2L TAS2R13 ELL2 RELL1 H2BW1 CDK12 LTB4R CSTF3 CYB561A3 RAB18 SLC6A13 GATAD1 FAM174B AMER2
IL1B TMEM254 CMTM6 NIPAL4 DDRGK1 PDP2 GATD3 PRDX6 ARSB TBC1D28 NFX1 AP1B1 SIRT5 TET2 PCSK9 NCBP3 MLLT6 SART3 ATP2C1 ENGASE GTPBP1 RGS21 ETNPPL IRF1 SRPRB
SYVN1 ECM2 SIDT1 NCKIPSD PCDH12 FAM78A CD300LF HERC3 FAXDC2 SLC31A2 ITGA2 QSER1 TRIQK TXNRD3 FUNDC2 MYT1L OSBPL2 NFE2L1 GNL3L CTLA4 FCRL5 UBE2B CMTR1 ZNF48 AKR7L
GRIN2A MTCL3 LEMD2 TRPV1 ADAMTSL1 DYNLT3 ZNF423 ISYNA1 WDR45 RBAK HMGCL LY75-CD302 KIAA0408 HAPLN4 CNTN4 SLC22A15 EVI2A LRRFIP1 FOXF1 AAGAB CD302 JPH2 WIF1 ADCY6 CLDN11
SOCS5 CPNE4 IP6K3 CYP51A1 WWP2 WDR3 KBTBD12 FAM107A ALAD ZNF671 C9orf57 CAMLG EFNA5 VEZT PHF19 PATE4 FADD GLB1L2 RORC OTUD1 KCNQ5 DAB1 GJB3 SEMA4A TXLNB
CLMN KIAA1549L PYDC1 DHX37 PAK4 ZNF367 ATP5F1E TMEM242 ZNF384 FARP2 INTS9 CNTLN DUSP16 PAK1IP1 SHISA9 EDN3 EDN1 INSM2 CYP7A1 SNRPD1 OXNAD1 PEX11B KAZN CUL3 MRPL10
EFS AJUBA C10orf67 PFKFB3 BOD1L1 SPAST PROSER1 ITPRIP GNE ZDHHC13 F11 CLOCK PLAAT1 SLC17A4 FAM86C1P CHMP2B ZSWIM7 CIPC EXTL2 TPH2 RPS20 SLC39A8 RAD9A ADIPOR1 RNF182
ABCC6 DISP3 SLA AREL1 RHBDD2 LIF CCR6 CNNM1 DOCK7 ZNF23 SPTY2D1 NPNT RCN1 THRAP3 DERL2 GAB3 C18orf63 CYP2U1 ATF1 SLC30A4 AGO2 OTOGL TFB1M RBMXL1 DUSP12
ALG13 EPAS1 PARP14 RADIL RYBP HES6 ERLEC1 SLC2A10 TCP10L ASCL1 CAMSAP2 CPOX CCNG1 ISY1-RAB43 GPRIN1 CHST11 TAL1 ADAM11 NPL POU4F2 ZNF564 L2HGDH RASSF4 LTV1 MSRB2
EIF5A2 SMYD4 TMEM182 SGCB SIGLEC6 DAPP1 SMIM14 ZNF506 SPDYE3 CD99L2 PTEN PEA15 RAB43 HOMEZ JUN FAM3C MBD5 BRCC3 COMMD8 PTPRJ ZNF551 EIPR1 PPIAL4E ITGAL TMEM167B
KCNJ13 RASA3 SECISBP2 DGAT1 ACSL1 STAG3L4 PRRX1 ST8SIA1 PXN PIP5K1B ITPKC CYFIP2 TRRAP PPM1A LUC7L3 ALPK1 CTCFL ATL3 TGFA AGMO NLRC3 TRAM2 CORO1A ZXDB ZNF655
SEMA6D RAB6A ANKRD23 WAPL GFRA2 IRF8 NGFR EDARADD PPP1R3A RALGPS1 NANP YARS1 CADPS2 GRIA1 SLC16A1 ZNF516 ACVR1C TMEM92 KCTD6 PSG5 GCFC2 SLC35F2 ALDH1L2 OPN5 ZNF263
MAST3 CFLAR DHTKD1 C11orf21 ZNF304 GLIPR2 RDH12 PSG3 ADAM9 CEACAM6 YTHDF1

Link: http://www.targetscan.org/cgi-bin/targetscan/vert_70/targetscan.cgi?mirg=hsa-miR-4727-5p
